GO term: translation elongation factor activity
Species: Rattus norvegicus
Database: Gene Ontology annotations
Description: Functions in chain elongation during polypeptide synthesis at the ribosome.
Identifier: GO:0003746
Parent terms: is a translation factor activity
Aspect: molecular function
Evidence codes: IBA biological aspect of ancestor; IEA electronic annotation; ISO sequence orthology; ISS sequence or structural similarity; TAS traceable author statement

Genes annotated directly (3):
- Gtpbp1 (GTP binding protein 1): enables, IBA; IEA; ISO
- Eef2 (eukaryotic translation elongation factor 2): enables, TAS PMID:11849993; ISS; IBA; IEA; 1 more
- Eefsec (eukaryotic elongation factor, selenocysteine-tRNA-specific): enables, IBA; IEA; ISO

Genes annotated directly: enables, IEA (4):
AABR07006688.2 Eef1b2 Eef1d Eef1g

Genes annotated directly: enables, IEA; ISS; IBA; ISO (4):
- Eef1a2 (eukaryotic translation elongation factor 1 alpha 2)
- Gfm1 (G elongation factor, mitochondrial 1)
- Tufm (Tu translation elongation factor, mitochondrial)
- Eef1a1 (eukaryotic translation elongation factor 1 alpha 1)

Genes annotated directly: enables, IEA; IBA (5):
- Eef1a1l2 (eukaryotic translation elongation factor 1 alpha 1 like 2)
- Tsfm (Ts translation elongation factor, mitochondrial)
- Eif5a2 (eukaryotic translation initiation factor 5A2)
- Eif5a (eukaryotic translation initiation factor 5A)
- Eef1a1l1 (eukaryotic translation elongation factor 1 alpha 1 like 1)

Shown not to apply (2):
- Gtpbp2 (GTP binding protein 2): enables, ISO
- Gfm2 (GTP dependent ribosome recycling factor mitochondrial 2): enables, ISO
